SLC9A9-AS2
Homo sapiens, Enrichr library lncHUB lncRNA Co-Expression

Set type: genes whose expression correlates most with the named gene across public RNA-seq samples
Resource: https://amp.pharm.mssm.edu/lnchub/

Genes (100):
ABCA1, ADAP2, ADD1, ADGRL3, ADORA3, APC, ARHGAP31, BEND6, BNIP3L, C1QC, C3AR1, CALCRL, CLDND1, CNRIP1, CORO1C, CSF1R, DENND5A, DIPK1A, DNAJC18, DOCK4, DPYSL2, DPYSL3, DTNA, EVI2A, FAM219A,
FBXW11, FEZ1, FEZ2, FOLR2, FYN, GALNT15, GFAP, GNA12, GPM6B, GPR34, HCFC2, IQCJ-SCHIP1, JAM2, KAT2B, KCNN3, KIF1B, KLHL5, LPAR1, LRRC8A, LSAMP, MAF, MAP1B, MAP4, MAPK1, MAPRE2,
MARCKS, MS4A4A, MS4A6A, NLGN1, NR3C1, OGFRL1, OSBPL11, P2RY1, P2RY12, P2RY13, PAFAH1B1, PCDHGA4, PCDHGA5, PCDHGA7, PCDHGA8, PCDHGB3, PCDHGB4, PCDHGB5, PJA2, PRUNE2, QKI, RAB8B, RASSF2, RDX, RFTN2,
RGL1, RNF13, S1PR1, SAMD8, SEPTIN7, SETD7, SIGLEC8, SLC9A9, SLCO2B1, SNN, SOX2, SPAG9, SPARCL1, SPART, SYT11, TCF4, TLR4, TLR7, TMIGD3, TRIM23, VSIG4, WDR47, ZCCHC24, ZEB1, ZHX3
